Organism: Homo sapiens
Source: Enrichr library Azimuth Cell Types 2021
Set type: marker genes of a cell type
Resource: https://azimuth.hubmapconsortium.org/

Genes (10):
EPHA3, HOMER3, PHACTR2, POSTN, PVALB, RNF144B, SAMD13, SULF1, TAC1, TOX

Gene set: PVALB+ SAMD13+ Layer 3 GABAergic Neuron CL0000617
